Organism: Homo sapiens
Source: miEAA, miRPathDB GO Biological process mature

microRNAs (23):
- hsa-miR-145-5p
- hsa-miR-1179
- hsa-miR-199a-5p
- hsa-miR-378a-3p
- hsa-miR-9-5p
- hsa-miR-135b-5p
- hsa-miR-340-5p
- hsa-miR-183-5p
- hsa-miR-200a-3p
- hsa-miR-548n
- hsa-miR-27a-3p
- hsa-miR-125b-5p
- hsa-miR-221-3p
- hsa-miR-96-5p
- hsa-miR-29a-3p
- hsa-miR-146a-5p
- hsa-miR-22-3p
- hsa-miR-205-5p
- hsa-miR-223-3p
- hsa-miR-155-5p
- hsa-miR-182-5p
- hsa-miR-200c-3p
- hsa-miR-4328

microRNA set: regulation of erythrocyte differentiation
